# PMC2913069__F1

Organism: Homo sapiens
Source: Harmonizome dataset PFOCR Pathway Figure Associations 2024
Set type: pathway
Association: protein-pathway associations extracted from figures in published literature
Measurement: association by literature curation

Interconnected pathways that cause bone marrow failure (Pathway Figure Optical Character Recognition, )

Genes (34):
- ATM (ATM serine/threonine kinase)
- ATR (ATR checkpoint kinase)
- DKC1 (dyskerin pseudouridine synthase 1)
- FANCA (FA complementation group A)
- FANCB (FA complementation group B)
- FANCC (FA complementation group C)
- FANCD2 (FA complementation group D2)
- FANCE (FA complementation group E)
- FANCF (FA complementation group F)
- FANCG (FA complementation group G)
- FANCI (FA complementation group I)
- FANCL (FA complementation group L)
- FANCM (FA complementation group M)
- GAR1 (GAR1 ribonucleoprotein)
- NHP2 (NHP2 ribonucleoprotein)
- NOP10 (NOP10 ribonucleoprotein)
- PINX1 (PIN2 (TERF1) interacting telomerase inhibitor 1)
- POT1 (protection of telomeres 1)
- RAD51 (RAD51 recombinase)
- RPL11 (ribosomal protein L11)
- RPL35A (ribosomal protein L35a)
- RPL5 (ribosomal protein L5)
- RPS10 (ribosomal protein S10)
- RPS17 (ribosomal protein S17)
- RPS24 (ribosomal protein S24)
- RPS26 (ribosomal protein S26)
- RPS7 (ribosomal protein S7)
- SDS (serine dehydratase)
- TERF1 (telomeric repeat binding factor 1)
- TERF2 (telomeric repeat binding factor 2)
- TERF2IP (TERF2 interacting protein)
- TERT (telomerase reverse transcriptase)
- TINF2 (TERF1 interacting nuclear factor 2)
- TPP1 (tripeptidyl peptidase 1)

Study: PMC2913069
Link: https://pfocr.wikipathways.org/figures/PMC2913069__F1.html
